Gene list: lupus erythematosus, systemic; lupus nephritis
Species: Homo sapiens
Database: Harmonizome dataset GAD Gene-Disease Associations
Description: disease cluster belonging to disease group immune (Genetic Association Database)
Set type: disease
Association: gene-disease associations curated from genetic association studies
Measurement: genetic association by data aggregation from genome-wide association and other genetic association studies

Genes (12):
- FCGR2B (Fc gamma receptor IIb)
- HLA-DRB1 (major histocompatibility complex, class II, DR beta 1)
- FCGR2A (Fc gamma receptor IIa)
- CDKN1A (cyclin dependent kinase inhibitor 1A)
- C1QB (complement C1q B chain)
- C1QA (complement C1q A chain)
- CCL3L1 (C-C motif chemokine ligand 3 like 1)
- FCGR3B (Fc gamma receptor IIIb)
- STAT4 (signal transducer and activator of transcription 4)
- CCR5 (C-C motif chemokine receptor 5)
- PDCD1 (programmed cell death 1)
- C1QC (complement C1q C chain)
